Organism: Caenorhabditis elegans
Source: WormEnrichr library GO Cellular Component 2018
Set type: genes annotated to a Gene Ontology cellular component

Genes (9):
- mlc-3 (EF-hand domain-containing protein;Myosin, essential light chain)
- unc-15 (Paramyosin)
- myo-1 (Myosin-1)
- anmt-1 (Nicotinamide N-methyltransferase)
- C04F12.8 (Protein-tyrosine-phosphatase)
- myo-3 (Myosin-3)
- R31.2 (ANK_REP_REGION domain-containing protein;Ubiquitin-like domain-containing protein)
- unc-54 (Myosin-4)
- unc-96 (CRE-UNC-96 protein)

Set: myosin filament (GO:0032982)
